# hereditary spastic paraplegia

Organism: Danio rerio
Source: Alliance of Genome Resources disease annotations
Evidence codes: IEA electronic annotation; TAS traceable author statement

A paraplegia that is characterized by progressive stiffness and contraction (spasticity) in the lower limbs.

Associated genes (69):
- als2b (alsin Rho guanine nucleotide exchange factor ALS2 b): implicated via orthology, IEA based on ALS2 (Hsa)
- atp13a3 (ATPase 13A3): implicated via orthology, IEA based on YPK9 (Sce)
- mxa (myxovirus (influenza) resistance A): implicated via orthology, IEA based on VPS1 (Sce)
- hspd1 (heat shock protein family D (Hsp60) member 1): implicated via orthology, IEA based on HSPD1 (Hsa)
- reep5 (receptor accessory protein 5): implicated via orthology, IEA based on ReepB (Dme)
- reep2 (receptor accessory protein 2): implicated via orthology, IEA based on ReepA (Dme)
- pnpla6 (patatin-like phospholipase domain containing 6): implicated via orthology, IEA based on sws (Dme)
- capn2b (calpain 2, (m/II) large subunit b): implicated via orthology, IEA based on clp-1 (Cel)
- reep3b (receptor accessory protein 3b): implicated via orthology, IEA based on ReepA (Dme)
- afg3l2 (AFG3 like matrix AAA peptidase subunit 2): implicated via orthology, IEA based on AFG3 (Sce), YTA12 (Sce)
- reep6 (receptor accessory protein 6): implicated via orthology, IEA based on ReepB (Dme)
- l2hgdh (L-2-hydroxyglutarate dehydrogenase): implicated via orthology, IEA based on L2HGDH (Hsa)
- dnm3b (dynamin 3b): implicated via orthology, IEA based on VPS1 (Sce)
- ficd (FIC domain protein adenylyltransferase): implicated via orthology, IEA based on Fic (Dme)
- kif1aa (kinesin family member 1Aa): implicated via orthology, IEA based on KIF1A (Hsa), unc-104 (Dme)
- fars2 (phenylalanyl-tRNA synthetase 2, mitochondrial): implicated via orthology, IEA based on FARS2 (Hsa), PheRS-m (Dme)
- capn1 (calpain 1): implicated via orthology, IEA based on clp-1 (Cel)
- zgc:101583 (zgc:101583): implicated via orthology, IEA based on nipa-1 (Cel)
- snapc4 (small nuclear RNA activating complex, polypeptide 4): implicated via orthology, IEA based on SNAPC4 (Hsa)
- aldh18a1 (aldehyde dehydrogenase 18 family, member A1): implicated via orthology, IEA based on ALDH18A1 (Hsa)
- rtn4b (reticulon 4b): implicated via orthology, IEA based on Rtnl1 (Dme)
- sec23ip (SEC23 interacting protein): implicated via orthology, IEA based on PAPLA1 (Dme)
- reep1 (receptor accessory protein 1): implicated via orthology, IEA based on ReepA (Dme)
- rtn4a (reticulon 4a): implicated via orthology, IEA based on Rtnl1 (Dme)
- kif5c (kinesin family member 5C): implicated via orthology, IEA based on Khc (Dme)
- atp13a2 (ATPase cation transporting 13A2): implicated via orthology, IEA based on YPK9 (Sce)
- capn2a (calpain 2, (m/II) large subunit a): implicated via orthology, IEA based on clp-1 (Cel)
- amfra (autocrine motility factor receptor a): implicated, TAS (re31) PMID:37119330
- capn8 (calpain 8): implicated via orthology, IEA based on clp-1 (Cel)
- psmc4 (proteasome 26S subunit, ATPase 4): implicated via orthology, IEA based on RPT3 (Sce)
- capn3a (calpain 3a, (p94)): implicated via orthology, IEA based on clp-1 (Cel)
- tomm70 (translocase of outer mitochondrial membrane 70): implicated, TAS (p25ca) PMID:40151845
- rtn1a (reticulon 1a): implicated via orthology, IEA based on Rtnl1 (Dme)
- rnf170 (ring finger protein 170): implicated, TAS PMID:31636353
- zgc:136872 (zgc:136872): implicated via orthology, IEA based on clp-1 (Cel)
- si:ch211-202f3.4 (si:ch211-202f3.4): implicated via orthology, IEA based on clp-1 (Cel)
- capn1a (calpain 1, (mu/I) large subunit a): implicated via orthology, IEA based on clp-1 (Cel)
- arl6ip1 (ARL6 interacting reticulophagy regulator 1): implicated via orthology, IEA based on Arl6IP1 (Dme)
- sod1 (superoxide dismutase 1, soluble): implicated via orthology, IEA based on SOD1 (Hsa)
- capn1b (calpain 1, (mu/I) large subunit b): implicated via orthology, IEA based on clp-1 (Cel)
- kif5ba (kinesin family member 5B, a): implicated via orthology, IEA based on Khc (Dme)
- rtn3 (reticulon 3): implicated via orthology, IEA based on Rtnl1 (Dme)
- als2a (alsin Rho guanine nucleotide exchange factor ALS2 a): implicated via orthology, IEA based on ALS2 (Hsa)
- erlin1 (ER lipid raft associated 1): implicated via orthology, IEA based on erl-1 (Cel)
- bscl2 (BSCL2 lipid droplet biogenesis associated, seipin): implicated via orthology, IEA based on BSCL2 (Hsa)
- borcs7 (BLOC-1 related complex subunit 7): implicated via orthology, IEA based on Borcs7 (Mmu)
- capn9 (calpain 9): implicated via orthology, IEA based on clp-1 (Cel)
- kif1ab (kinesin family member 1Ab): implicated via orthology, IEA based on KIF1A (Hsa), unc-104 (Dme)
- zgc:162184 (zgc:162184): implicated via orthology, IEA based on clp-1 (Cel)
- capn12 (calpain 12): implicated via orthology, IEA based on clp-1 (Cel)
- mxg (myxovirus (influenza virus) resistance G): implicated via orthology, IEA based on VPS1 (Sce)
- erlin2 (ER lipid raft associated 2): implicated via orthology, IEA based on erl-1 (Cel)
- kif1b (kinesin family member 1B): implicated via orthology, IEA based on unc-104 (Dme)
- si:ch211-202f3.3 (si:ch211-202f3.3): implicated via orthology, IEA based on clp-1 (Cel)
- bscl2l (BSCL2 lipid droplet biogenesis associated, seipin, like): implicated via orthology, IEA based on BSCL2 (Hsa)
- kif5ab (kinesin family member 5A, b): implicated via orthology, IEA based on Khc (Dme)
- ap5z1 (adaptor related protein complex 5 subunit zeta 1): implicated via orthology, IEA based on AP5Z1 (Hsa)
- nipa2 (NIPA magnesium transporter 2): implicated via orthology, IEA based on nipa-1 (Cel)
- capn2l (calpain 2, (m/II) large subunit, like): implicated via orthology, IEA based on clp-1 (Cel)
- ddhd2 (DDHD domain containing 2): implicated via orthology, IEA based on PAPLA1 (Dme)
- atl2 (atlastin GTPase 2): implicated via orthology, IEA based on atl (Dme)
- pnpla7b (patatin-like phospholipase domain containing 7b): implicated via orthology, IEA based on sws (Dme)
- zgc:158270 (zgc:158270): implicated via orthology, IEA based on atl (Dme)
- spast (spastin): implicated, TAS PMID:26744324 | implicated via orthology, IEA based on SPAST (Hsa), spas (Dme), spas-1 (Cel)
- atl3 (atlastin 3): implicated via orthology, IEA based on atl (Dme)
- nipa1 (NIPA magnesium transporter 1): implicated via orthology, IEA based on nipa-1 (Cel)
- spg21 (SPG21 abhydrolase domain containing, maspardin): implicated via orthology, IEA based on SPG21 (Hsa)
- reep3a (receptor accessory protein 3a): implicated via orthology, IEA based on ReepA (Dme)
- mxc (myxovirus (influenza virus) resistance C): implicated via orthology, IEA based on VPS1 (Sce)

Further genes annotated to more specific terms (79):
- abhd16a (abhydrolase domain containing 16A, phospholipase)
- amfrb (autocrine motility factor receptor b)
- ampd2a (adenosine monophosphate deaminase 2a)
- ampd2b (adenosine monophosphate deaminase 2b)
- ap4b1 (adaptor related protein complex 4 subunit beta 1)
- ap4e1 (adaptor related protein complex 4 subunit epsilon 1)
- ap4m1 (adaptor related protein complex 4 subunit mu 1)
- ap4s1 (adaptor related protein complex 4 subunit sigma 1)
- atl1 (atlastin GTPase 1)
- atp5mc1 (ATP synthase membrane subunit c locus 1)
- atp5mc3a (ATP synthase membrane subunit c locus 3a)
- atp5mc3b (ATP synthase membrane subunit c locus 3b)
- b4galnt1a (beta-1,4-N-acetyl-galactosaminyltransferase 1a)
- b4galnt1b (beta-1,4-N-acetyl-galactosaminyltransferase 1b)
- chl1a (cell adhesion molecule L1 like a)
- chl1b (cell adhesion molecule L1 like b)
- cpt1a2b (carnitine palmitoyltransferase 1A2b)
- cyp2u1 (cytochrome P450 family 2 subfamily U member 1)
- cyp7b1 (cytochrome P450 family 7 subfamily B member 1)
- ddhd1a (DDHD domain containing 1a)
- ddhd1b (DDHD domain containing 1b)
- dstyk (dual serine/threonine and tyrosine protein kinase)
- entpd1 (ectonucleoside triphosphate diphosphohydrolase 1)
- fa2h (fatty acid 2-hydroxylase)
- gba2 (glucosylceramidase beta 2)
- gjc2 (gap junction protein gamma 2)
- hpdl (4-hydroxyphenylpyruvate dioxygenase like)
- iba57 (iron-sulfur cluster assembly factor IBA57)
- kif1ca (kinesin family member 1C, a)
- kif20a (kinesin family member 20A)
- kif5aa (kinesin family member 5A, a)
- kpna3 (karyopherin subunit alpha 3)
- l1cama (L1 cell adhesion molecule, paralog a)
- l1camb (L1 cell adhesion molecule, paralog b)
- mag (myelin associated glycoprotein)
- mars1 (methionyl-tRNA synthetase 1)
- mars2 (methionyl-tRNA synthetase 2, mitochondrial)
- mtrfr (mitochondrial translation release factor in rescue)
- nfasca (neurofascin homolog (chicken) a)
- nfascb (neurofascin homolog (chicken) b)
- nfu1 (NFU1 iron-sulfur cluster scaffold homolog (S. cerevisiae))
- nrcama (neuronal cell adhesion molecule a)
- nt5c2a (5'-nucleotidase, cytosolic IIa)
- nt5c2b (5'-nucleotidase, cytosolic IIb)
- opa3 (outer mitochondrial membrane lipid metabolism regulator OPA3)
- pcyt2 (phosphate cytidylyltransferase 2, ethanolamine)
- pi4kaa (phosphatidylinositol 4-kinase, catalytic, alpha a)
- pi4kab (phosphatidylinositol 4-kinase, catalytic, alpha b)
- plp1a (proteolipid protein 1a)
- plp1b (proteolipid protein 1b)
- rtn2a (reticulon 2a)
- rtn2b (reticulon 2b)
- selenoi (selenoprotein I)
- si:ch211-260e23.7 (si:ch211-260e23.7)
- si:ch211-260e23.8 (si:ch211-260e23.8)
- slc1a4 (solute carrier family 1 member 4)
- slc33a1 (solute carrier family 33 member 1)
- sparta (spartin a)
- spartb (spartin b)
- spg11 (SPG11 vesicle trafficking associated, spatacsin)
- spg7 (SPG7 matrix AAA peptidase subunit, paraplegin)
- sptan1 (spectrin alpha, non-erythrocytic 1)
- sptssa (serine palmitoyltransferase, small subunit A)
- tbcb (tubulin folding cofactor B)
- tecpr2 (tectonin beta-propeller repeat containing 2)
- tfg (trafficking from ER to golgi regulator)
- tmem63c (transmembrane protein 63C)
- trpm7 (transient receptor potential cation channel, subfamily M, member 7)
- ubap1 (ubiquitin associated protein 1)
- uchl1 (ubiquitin carboxyl-terminal esterase L1 (ubiquitin thiolesterase))
- vamp1a (vesicle associated membrane protein 1a)
- vamp1b (vesicle associated membrane protein 1b)
- vps37a (VPS37A subunit of ESCRT-I)
- washc5 (WASH complex subunit 5)
- zfyve26 (zinc finger, FYVE domain containing 26)
- zgc:101715 (zgc:101715)
- zgc:110319 (zgc:110319)
- zgc:112052 (zgc:112052)
- zgc:56231 (zgc:56231)

Identifier: DOID:2476
Synonyms: Charcot Marie Tooth Disease with Pyramidal Features, Autosomal Dominant; CMT with Pyramidal Features; familial spastic paraplegia; French settlement disease; Hereditary Motor and Sensory Neuropathy 5; hereditary motor and sensory neuropathy type V
Parent terms: is a motor peripheral neuropathy; is a paraplegia
Child terms with annotated genes: spastic ataxia 1 (2); Troyer syndrome (2); spastic ataxia 2 (1); spastic ataxia 3 (1); MAST syndrome (1); MASA syndrome (8); early-onset dystonia and/or spastic paraplegia (3); hereditary spastic paraplegia 70 (1); hereditary spastic paraplegia 79A (1); hereditary spastic paraplegia 87 (1); hereditary spastic paraplegia 88 (1); hereditary spastic paraplegia 89 (2); hereditary spastic paraplegia 90A (1); hereditary spastic paraplegia 90B (1); spastic tetraplegia, thin corpus callosum, and progressive microcephaly (1); hereditary spastic paraplegia 72B (1); hereditary spastic paraplegia 91 (1); hereditary spastic paraplegia 92 (1); hereditary spastic paraplegia 93 (2); neurodevelopmental disorder with behavioral abnormalities and childhood-onset spastic paraplegia (1); 3-methylglutaconic aciduria type 3 (1); hereditary spastic paraplegia 10 (4); hereditary spastic paraplegia 11 (1); hereditary spastic paraplegia 12 (6); hereditary spastic paraplegia 13 (1); hereditary spastic paraplegia 15 (1); hereditary spastic paraplegia 17 (2); hereditary spastic paraplegia 18 (1); hereditary spastic paraplegia 2 (2); hereditary spastic paraplegia 23 (1); hereditary spastic paraplegia 26 (2); hereditary spastic paraplegia 28 (4); hereditary spastic paraplegia 30 (2); hereditary spastic paraplegia 31 (6); hereditary spastic paraplegia 35 (1); hereditary spastic paraplegia 39 (1); hereditary spastic paraplegia 3A (4); hereditary spastic paraplegia 4 (1); hereditary spastic paraplegia 42 (1); hereditary spastic paraplegia 43 (4); hereditary spastic paraplegia 44 (1); hereditary spastic paraplegia 45 (2); hereditary spastic paraplegia 46 (1); hereditary spastic paraplegia 47 (1); hereditary spastic paraplegia 48 (1); hereditary sensory and autonomic neuropathy type 9 (1); hereditary spastic paraplegia 50 (1); hereditary spastic paraplegia 51 (1); hereditary spastic paraplegia 52 (1); hereditary spastic paraplegia 53 (1); hereditary spastic paraplegia 54 (3); hereditary spastic paraplegia 55 (1); hereditary spastic paraplegia 56 (1); hereditary spastic paraplegia 57 (1); hereditary spastic paraplegia 5A (1); hereditary spastic paraplegia 6 (1); hereditary spastic paraplegia 61 (1); hereditary spastic paraplegia 62 (1); hereditary spastic paraplegia 63 (2); hereditary spastic paraplegia 64 (1)
